axon arborization (GO:0140060)
Danio rerio, FishEnrichr library GO Biological Process GeneRIF Predicted zscore

Set type: genes predicted for the term from their co-expression with genes already linked to it

Genes (92):
- slc6a5 (solute carrier family 6 member 5)
- camk1da (calcium/calmodulin dependent protein kinase IDa)
- nkx2.4b (NK2 homeobox 4b)
- pcdh19 (protocadherin 19)
- cacna1da (calcium voltage-gated channel subunit alpha1 Da)
- fgfr2 (fibroblast growth factor receptor 2)
- chd5 (chromodomain helicase DNA binding protein 5)
- camk2g1 (calcium/calmodulin dependent protein kinase II gamma 1)
- nrxn2a (neurexin 2a)
- sox6 (SRY-box transcription factor 6)
- slc1a2b (solute carrier family 1 member 2b)
- ctnnb1 (catenin beta 1)
- otpb (orthopedia homeobox b)
- sox9a (SRY-box transcription factor 9a)
- ldb2a (LIM domain binding 2a)
- igf1ra (insulin like growth factor 1a receptor)
- cacng2a (calcium voltage-gated channel auxiliary subunit gamma 2a)
- lbr (lamin B receptor)
- nrp2b (neuropilin 2b)
- isl2a (ISL LIM homeobox 2a)
- isl1a (ISL LIM homeobox 1a)
- gsk3ba (glycogen synthase kinase 3 beta, genome duplicate a)
- atp2a1 (ATPase sarcoplasmic/endoplasmic reticulum Ca2+ transporting 1)
- chn1 (chimerin 1)
- dlx2a (distal-less homeobox 2a)
- col2a1b (collagen, type II, alpha 1b)
- sox5 (SRY-box transcription factor 5)
- gbx2 (gastrulation brain homeobox 2)
- sema3aa (sema domain, immunoglobulin domain (Ig), short basic domain, secreted, (semaphorin) 3Aa)
- tet3 (tet methylcytosine dioxygenase 3)
- npas4a (neuronal PAS domain protein 4a)
- crhb (corticotropin releasing hormone b)
- sptan1 (spectrin alpha, non-erythrocytic 1)
- cntn1b (contactin 1b)
- sox4a (SRY-box transcription factor 4a)
- vamp2 (vesicle-associated membrane protein 2)
- irx4a (iroquois homeobox 4a)
- ncam1a (neural cell adhesion molecule 1a)
- apc (APC regulator of WNT signaling pathway)
- col11a2 (collagen, type XI, alpha 2)
- macf1a (microtubule actin crosslinking factor 1a)
- glra1 (glycine receptor, alpha 1)
- sulf2a (sulfatase 2a)
- elavl4 (ELAV like RNA binding protein 4)
- tfap2a (transcription factor AP-2 alpha)
- evx2 (even-skipped homeobox 2)
- slc6a9 (solute carrier family 6 member 9)
- mab21l1 (mab-21-like 1)
- cdk5r1b (cyclin dependent kinase 5, regulatory subunit 1b (p35))
- nr2f2 (nuclear receptor subfamily 2, group F, member 2)
- mylpfa (myosin light chain, phosphorylatable, fast skeletal muscle a)
- dner (delta/notch like EGF repeat containing)
- anos1a (anosmin 1a)
- hey1 (hes related family bHLH transcription factor with YRPW motif 1)
- ebf3a (EBF transcription factor 3a)
- slc4a4a (solute carrier family 4 member 4a)
- sox11a (SRY-box transcription factor 11a)
- nr2f1a (nuclear receptor subfamily 2, group F, member 1a)
- arhgap1 (Rho GTPase activating protein 1)
- scn8aa (sodium channel, voltage gated, type VIII, alpha subunit a)
- snap25a (synaptosome associated protein 25a)
- col1a2 (collagen, type I, alpha 2)
- shox (shox homeobox)
- kidins220b (kinase D interacting substrate 220b)
- tgfbi (transforming growth factor, beta-induced)
- vsx1 (visual system homeobox 1 homolog, chx10-like)
- nr2f1b (nuclear receptor subfamily 2, group F, member 1b)
- wif1 (wnt inhibitory factor 1)
- boc (BOC cell adhesion associated, oncogene regulated)
- dmxl2 (Dmx like 2)
- cacna1aa (calcium voltage-gated channel subunit alpha1 Aa)
- hapln1a (hyaluronan and proteoglycan link protein 1a)
- epha4a (eph receptor A4a)
- appb (amyloid beta precursor protein b)
- pdlim7 (PDZ and LIM domain 7)
- col4a5 (collagen type IV alpha 5 chain)
- kif1b (kinesin family member 1B)
- col4a6 (collagen, type IV, alpha 6)
- clstn1 (calsyntenin 1)
- tox (thymocyte selection-associated high mobility group box)
- ccdc136b (coiled-coil domain containing 136b)
- dcaf7 (ddb1 and cul4 associated factor 7)
- arnt2 (aryl hydrocarbon receptor nuclear translocator 2)
- barx1 (BARX homeobox 1)
- sox4b (SRY-box transcription factor 4b)
- ndrg4 (NDRG family member 4)
- rtn4b (reticulon 4b)
- maptb (microtubule-associated protein tau b)
- dlx1a (distal-less homeobox 1a)
- pcdh17 (protocadherin 17)
- islr2 (immunoglobulin superfamily containing leucine rich repeat 2)
- ntrk3a (neurotrophic tyrosine kinase, receptor, type 3a)
